monocarboxylic acid transmembrane transporter activity
Gallus gallus, Gene Ontology annotations

Enables the transfer of monocarboxylic acids from one side of a membrane to the other. A monocarboxylic acid is an organic acid with one COOH group.

Identifier: GO:0008028
Parent terms: is a carboxylic acid transmembrane transporter activity
Child terms with annotated genes: creatine transmembrane transporter activity (2); lactate transmembrane transporter activity (5); uronic acid transmembrane transporter activity (1); biotin transmembrane transporter activity (2); pantothenate transmembrane transporter activity (1); fatty acid transmembrane transporter activity (11); pyruvate transmembrane transporter activity (4); nicotinate transmembrane transporter activity (1); monocarboxylate:sodium symporter activity (2)
Aspect: molecular function
Evidence codes: IBA biological aspect of ancestor; IEA electronic annotation

Genes annotated directly (1):
- SLC16A8 (solute carrier family 16 member 8): enables, IEA; IBA

Genes annotated directly: enables, IBA (7):
A0A8V0Y7P1, LOC101750948, SLC16A13, SLC16A14, SLC16A4, SLC16A5, SLC16A9

Genes annotated directly: enables, IEA (7):
A0A8V0ZSH6, LOC416086, SLC16A3, SLC16A7, SLC6A11, SLC6A12, SLC6A13

Further genes annotated to more specific terms (17):
ABCD2 ABCD3 ABCD4 CD36 FABP4 MFSD2A MPC1L MPC2 SLC16A12 SLC17A5 SLC27A1 SLC27A2 SLC27A6 SLC2A1 SLC5A12 SLC5A6 SLC5A8
